GO term: negative regulation of filamentous growth of a population of unicellular organisms
Species: Candida tropicalis MYA-3404
Database: Gene Ontology annotations
Description: Any process that stops, prevents or reduces the frequency, rate or extent of filamentous growth of a population of unicellular organisms.
Identifier: GO:1900429
Synonyms: down regulation of filamentous growth of a population of unicellular organisms; down-regulation of filamentous growth of a population of unicellular organisms; downregulation of filamentous growth of a population of unicellular organisms
Parent terms: is a negative regulation of filamentous growth; is a regulation of filamentous growth of a population of unicellular organisms
Regulates: negatively regulates filamentous growth of a population of unicellular organisms
Child terms with annotated genes: negative regulation of growth of unicellular organism as a thread of attached cells (10); negative regulation of filamentous growth of a population of unicellular organisms in response to heat (3); negative regulation of filamentous growth of a population of unicellular organisms in response to chemical stimulus (3); negative regulation of filamentous growth of a population of unicellular organisms in response to biotic stimulus (2); negative regulation of filamentous growth of a population of unicellular organisms in response to pH (5)
Aspect: biological process
Evidence codes: IEA electronic annotation

Genes annotated directly: acts upstream of or within, IEA (35):
CHS7 CLN3 CTRG_02821 CTRG_04213 CTRG_05504 CTRG_05638 DOA1 GAL10 GPI19 HOG1 HOS2 HSL1 HSP90 HST3 NRG1 PGA1 PHO81 RAD51 RAD52 RBD1 RFG1 RFX2 RGT1 RTT109 SET3
SFL1 SFL2 SKO1 SNF1 SNT1 SPT3 STD1 TRX1 TYE7 ZCF8

Further genes annotated to more specific terms (18):
- SOH1 (Soh1p)
- CTRG_04439 (uncharacterized protein)
- HAT1 (histone acetyltransferase catalytic subunit)
- HAP5 (Hap5p)
- WOR2 (Zn(II)2Cys6 transcription factor WOR2)
- CRK1 (cyclin-dependent serine/threonine protein kinase)
- CTRG_03210 (uncharacterized protein)
- GPR1 (Gpr1p)
- RAP1 (DNA-binding transcription factor)
- FKH2 (forkhead family transcription factor)
- RGD1 (Rgd1p)
- SCH9 (serine/threonine protein kinase)
- BCR1 (transcription factor BCR1)
- HAL9 (Hal9p)
- ZCF13 (Zcf13p)
- TPK1 (cAMP-dependent protein kinase catalytic subunit TPK1)
- HAT2 (Hat2p)
- RIM101 (alkaline-responsive transcriptional regulator)
